# Leukonychia

Organism: Homo sapiens
Source: Human Phenotype Ontology gene annotations

White discoloration of the nails.

Genes with this phenotype in their diseases (14):
- ABCA12 (ATP binding cassette subfamily A member 12): autosomal recessive congenital ichthyosis 4A (OMIM:601277, 1/15)
- ATP2A2 (ATPase sarcoplasmic/endoplasmic reticulum Ca2+ transporting 2): Acrokeratosis verruciformis of Hopf (ORPHA:79151, frequent)
- CAST (calpastatin): peeling skin-leukonuchia-acral punctate keratoses-cheilitis-knuckle pads syndrome (OMIM:616295, 4/4)
- DSC3 (desmocollin 3): hereditary hypotrichosis with recurrent skin vesicles (OMIM:613102, 1/1)
- DSP (desmoplakin): cardiomyopathy, dilated, with wooly hair, keratoderma, and tooth agenesis (OMIM:615821, occasional)
- GJA1 (gap junction protein alpha 1): erythrokeratodermia variabilis et progressiva 3 (OMIM:617525, 3/3); autosomal dominant palmoplantar keratoderma and congenital alopecia (OMIM:104100, 2/2)
- GJB2 (gap junction protein beta 2): Bart-Pumphrey syndrome (OMIM:149200, 3/4); Knuckle pads-leukonychia-sensorineural deafness-palmoplantar hyperkeratosis syndrome (ORPHA:2698, very frequent)
- KANK2 (KN motif and ankyrin repeat domains 2): wooly hair-palmoplantar keratoderma syndrome (OMIM:616099, 7/7)
- KIF11 (kinesin family member 11): Microcephaly-chorioretinopathy-lymphedema syndrome (ORPHA:2526, frequent)
- KLK11 (kallikrein related peptidase 11): ichthyosis with erythrokeratoderma (OMIM:620507, 2/8)
- PEX1 (peroxisomal biogenesis factor 1): Heimler syndrome 1 (OMIM:234580, 4/14)
- PEX6 (peroxisomal biogenesis factor 6): Heimler syndrome 2 (OMIM:616617, 2/4)
- PLCD1 (phospholipase C delta 1): nonsyndromic congenital nail disorder 3 (OMIM:151600, 25/25)
- TRPS1 (transcriptional repressor GATA binding 1): trichorhinophalangeal syndrome type I (OMIM:190350); Trichorhinophalangeal syndrome type 1 (ORPHA:77258, frequent)

Identifier: HP:0001820
Synonyms: White discoloration of nails
Parent terms: is a Abnormality of nail color
